Structure: intestine (part 2 of 3)
Species: Danio rerio
Database: Alliance of Genome Resources curated wild-type expression
Description: Folded tube that has parts intestinal bulb, mid intestine and posterior intestine.  The intestine is where digestion and nutrient absorption occurs.
Identifier: ZFA:0001338
Parent terms: is a anatomical entity; is a cavitated compound organ; part of gut; part of pleuroperitoneal region
Child terms with annotated genes: posterior intestine (80); intestinal bulb (339); mid intestine (47); intestinal mucosa (90); intestine lumen (2); intestinal epithelial cell (4)
Aspect: zebrafish anatomy

Genes expressed here, continued:
- st6galnac5b: (Adult, RT-PCR) PMID:30405127
- shroom4: (Hatching:Long-pec, RNA in situ) PMID:36379543
- nitr5: (Adult, RT-PCR) PMID:20012603
- st6galnac4: (Adult, RT-PCR) PMID:30405127
- gstz1: (Adult, mass spec) PMID:29361160; (Adult, RT-PCR) PMID:25461745
- sdha: (Adult, RT-PCR) PMID:17492136
- zranb2: (Adult, RT-PCR) PMID:26740623
- cfd: (Adult, RT-PCR) PMID:38927252
- rxfp1 (relaxin family peptide receptor 1): (Adult, RT-PCR) PMID:21158758
- daxx: (Adult, RT-PCR) PMID:25862973
- cfb: (Adult, RT-PCR) PMID:38927252
- rpl19 (ribosomal protein L19): (Hatching:Long-pec, RNA in situ) PMID:23697888
- flt3: (Larval:Day 4, RNA in situ) PMID:24591202
- ugt1a4: (Adult, RT-PCR) PMID:24728488
- oclnb: (Juvenile:Days 45-89, RT-PCR) PMID:30590163; (Juvenile:Days 30-44, RT-PCR) PMID:30590163
- clcn3: (Adult, RT-PCR) PMID:26327813
- rp2: (Adult, RT-PCR) PMID:21282572
- ugt5b1 (UDP glucuronosyltransferase 5 family, polypeptide B1): (Adult, RT-PCR) PMID:24728488
- lars1b (leucyl-tRNA synthetase 1b): (Larval:Protruding-mouth, RNA in situ) PMID:30262142; (Hatching:Long-pec, RNA in situ) PMID:30262142
- hsd17b12a: (Adult, RT-PCR) PMID:22061621
- plaat1: (Juvenile:Days 45-89, RT-PCR) PMID:38977258
- slc25a14: (Adult, RT-PCR) PMID:21464954
- gpc1a (glypican 1a): (Larval:Protruding-mouth, RNA in situ) PMID:23336978
- gstp1.2: (Larval:Day 5, RNA in situ) PMID:16631158; (Adult, RT-PCR) PMID:25461745; 3 more
- slc47a3: (Adult, RT-PCR) PMID:27357367
- vim: (Adult, immunohistochemistry) PMID:9860133
- gsto1: (Adult, RT-PCR) PMID:25461745; (Adult, mass spec) PMID:29361160
- etv7: (Adult, RT-PCR) PMID:24357328
- mhc1zda: (Adult, RT-PCR) PMID:24287892
- rpl30: (Hatching:Long-pec, RNA in situ) PMID:23697888
- neu4 (sialidase 4): (Adult, RT-PCR) PMID:30405127
- lpla: (Adult, RT-PCR) PMID:22205629
- gpia: (Adult, RT-PCR) PMID:19166981; (Adult, northern) PMID:19166981
- esr1: (Adult, RT-PCR) PMID:22205629; (Adult, RT-PCR) PMID:12021076
- illr4: (Adult, RT-PCR) PMID:16467987
- itln1: (Adult, RT-PCR) PMID:30195915
- rmrp: (Larval:Protruding-mouth, RNA in situ) PMID:31237961; (Larval:Day 4, RNA in situ) PMID:31237961
- lmna: (Adult, RT-PCR) PMID:21479207
- rpl11: (Hatching:Long-pec, RNA in situ) PMID:23697888
- sod2: (Adult, RT-PCR) PMID:25385799
- c3a.3: (Adult, RT-PCR) PMID:24926798
- soat2: (Larval:Protruding-mouth, RNA in situ) PMID:27936201; (Adult, RT-PCR) PMID:27936201
- eng: (Adult, RT-PCR) PMID:31064821
- tjp2a: (Larval:Day 4, RNA in situ) PMID:17632043
- oxtra: (Adult, RT-PCR) PMID:21104292
- gadd45aa: (Larval:Protruding-mouth, RNA in situ) PMID:20850014; (Adult, RT-PCR) PMID:26227973
- tlr7: (Adult, RT-PCR) PMID:14687933
- aldh8a1: (Larval:Protruding-mouth, RNA in situ) PMID:18262854
- tac3a: (Adult, RT-PCR) PMID:22430310; (Adult, RT-PCR) PMID:22580006
- rbp7a: (Adult, RT-PCR) PMID:20398800
- nitr4a: (Adult, RT-PCR) PMID:20012603
- slc2a6: (Adult, RT-PCR) PMID:19458281
- aicda (activation induced cytidine deaminase): (Hatching:Long-pec, RNA in situ) PMID:20850014
- naxe: (Adult, RT-PCR) PMID:41621837
- soat1: (Adult, RT-PCR) PMID:27936201; (Larval:Protruding-mouth, RNA in situ) PMID:27936201
- anxa2b: (Larval:Day 5, RNA in situ) PMID:24135483; (Larval:Protruding-mouth, RNA in situ) PMID:23638093
- cyp51a1: (Adult, RT-PCR) PMID:24361620
- rpl36a: (Hatching:Long-pec, RNA in situ) PMID:23697888
- klf4: (Larval:Protruding-mouth, RNA in situ) PMID:21687630
- ltv1: (Hatching:Long-pec, RNA in situ) PMID:34692673; (Larval:Protruding-mouth, RNA in situ) PMID:34692673
- tagln: (Larval:Protruding-mouth, RNA in situ) PMID:28562620
- ncor2: (Adult, RT-PCR) PMID:26289800
- impdh2: (Adult, RT-PCR) PMID:25714999; (Adult, RT-PCR) PMID:34048735
- egfra (epidermal growth factor receptor a (erythroblastic leukemia viral (v-erb-b) oncogene homolog, avian)): (Adult, RT-PCR) PMID:15115721; (Adult, RT-PCR) PMID:35111746; 1 more
- il10ra: (Larval:Protruding-mouth, RNA in situ) PMID:35840681; (Larval:Day 5, RNA in situ) PMID:35840681; 1 more
- ahctf1: (Hatching:Long-pec, RNA in situ) PMID:19073184
- impdh1a: (Adult, RT-PCR) PMID:25714999
- map1lc3b: (Adult, western) PMID:22290406; (Adult, RT-PCR) PMID:22580284; 1 more
- st8sia7.1: (Adult, RT-PCR) PMID:18811928; (Adult, RT-PCR) PMID:30405127
- cyp3c2: (Adult, RT-PCR) PMID:25073111
- ugt1b3: (Adult, RT-PCR) PMID:24728488
- prf1.6: (Adult, RT-PCR) PMID:26087843
- mgst3a: (Adult, RT-PCR) PMID:25461745
- cebpa: (Hatching:Long-pec, RNA in situ) PMID:19416885; (Adult, RT-PCR) PMID:36075325
- pcbp3: (Larval:Protruding-mouth, RNA in situ) PMID:32007595; (Larval:Day 5, RNA in situ) PMID:32007595; 1 more
- sigirr: (Adult, western) PMID:27206770; (Adult, RT-PCR) PMID:39742930; 1 more
- stra6: (Adult, RT-PCR) PMID:22205629
- khdrbs1b: (Adult, RT-PCR) PMID:29354154
- cyp3c3: (Adult, RT-PCR) PMID:25073111
- pwp2h: (Larval:Protruding-mouth, RNA in situ) PMID:23408911; (Larval:Day 4, RNA in situ) PMID:23408911; 1 more
- npc1l1: (Juvenile:Days 45-89, RT-PCR) PMID:31950220
- slc12a10.1: (Adult, RT-PCR) PMID:19279294
- tnfa: (Larval:Days 7-13, RT-PCR) PMID:29980668; (Adult, RNA in situ) PMID:31386694; 7 more
- pdlim7: (Larval:Day 4, RNA in situ) PMID:17937393
- vtg2: (Adult, expression assay) PMID:29882000; (Adult, RT-PCR) PMID:22205629
- nlrb5: (Adult, RT-PCR) PMID:24858030
- slc15a1b: (Adult, RT-PCR) PMID:31890051; (Larval:Day 4, RNA in situ) PMID:31820776; 1 more
- cfhl3: (Adult, RT-PCR) PMID:20668901
- pglyrp5: (Adult, northern) PMID:17892854; (Adult, RT-PCR) PMID:39888929; 1 more
- st6galnac6 (ST6 (alpha-N-acetyl-neuraminyl-2,3-beta-galactosyl-1,3)-N-acetylgalactosaminide alpha-2,6-sialyltransferase 6): (Adult, RT-PCR) PMID:30405127
- il13 (interleukin 13): (Adult, RT-PCR) PMID:38927252; (Adult, RT-PCR) PMID:28666864
- itgb1b: (Adult, RT-PCR) PMID:16787535
- acox1: (Larval:Protruding-mouth, RNA in situ) PMID:17090698
- rpl5a: (Larval:Protruding-mouth, RNA in situ) PMID:16631158; (Larval:Day 4, RNA in situ) PMID:16631158; 1 more
- creb3l3a: (Larval:Day 5, RNA in situ) PMID:40449732
- canx: (Adult, RT-PCR) PMID:23873374
- cyp26c1: (Adult, RT-PCR) PMID:16455818
- zgc:113054: (Adult, RT-PCR) PMID:22205629
- slc7a9: (Larval:Day 5, RNA in situ) PMID:34338990; (Larval:Protruding-mouth, RNA in situ) PMID:34338990
- ppat: (Adult, RT-PCR) PMID:25714999
- alpi.1: (Larval:Protruding-mouth, RT-PCR) PMID:20925120; (Larval:Days 7-13, RNA in situ) PMID:23091474; 3 more
- cldn3d: (Juvenile:Days 45-89, RT-PCR) PMID:30590163; (Juvenile:Days 30-44, RT-PCR) PMID:30590163
- slc2a1b: (Adult, RT-PCR) PMID:19458281
- mboat4: (Adult, RT-PCR) PMID:26226634; (Adult, RT-PCR) PMID:31673996
- slco5a1a (solute carrier organic anion transporter family member 5A1a): (Adult, RT-PCR) PMID:19931635
- rab11fip5a: (Larval:Day 4, RNA in situ) PMID:32973079
- cgasb: (Adult, RT-PCR) PMID:32285982
- dnmt3ab: (Hatching:Long-pec, RNA in situ) PMID:24509247; (Larval:Day 4, RNA in situ) PMID:24509247; 1 more
- adgrf8 (adhesion G protein-coupled receptor F8): (Adult, RT-PCR) PMID:25715737
- cyld: (Adult, RT-PCR) PMID:33982884
- ascl1a: (Larval:Protruding-mouth, RNA in situ) PMID:23352790; (Hatching:Long-pec, RNA in situ) PMID:23352790; 1 more
- st3gal1l2: (Adult, RT-PCR) PMID:30405127
- tlr9: (Adult, RT-PCR) PMID:24282308
- ghsrb: (Adult, RT-PCR) PMID:20138234
- clcn2c (chloride voltage-gated channel 2c): (Adult, RT-PCR) PMID:25236920
- erbin: (Larval:Day 4, RNA in situ) PMID:21729873
- gars1: (Larval:Protruding-mouth, RNA in situ) PMID:34872004
- rbm24a: (Larval:Protruding-mouth, RNA in situ) PMID:22011202
- gnrh3: (Adult, RT-PCR) PMID:21669817
- idh1: (Larval:Day 6, RNA in situ) PMID:24588364; (Larval:Day 5, RNA in situ) PMID:24588364; 4 more
- btr22: (Adult, RT-PCR) PMID:25542153
- gstt2: (Adult, RT-PCR) PMID:25461745
- ch25hl1.1: (Adult, RT-PCR) PMID:28789986
- neu3.2: (Adult, RT-PCR) PMID:30405127
- adipor2: (Adult, RT-PCR) PMID:18489000
- rca2.1: (Adult, RT-PCR) PMID:25452563
- kiss1rb: (Adult, RT-PCR) PMID:22499582
- ppardb: (Adult, RT-PCR) PMID:22205629
- atp2b3a: (Adult, RT-PCR) PMID:17915033
- cyp2ad2: (Adult, RT-PCR) PMID:26227973
- badb: (Adult, RT-PCR) PMID:12727206
- slc22a3: (Adult, RT-PCR) PMID:27519738
- fad: (Larval:Day 4, RNA in situ) PMID:20138842; (Larval:Protruding-mouth, RNA in situ) PMID:20138842; 1 more
- lepb: (Adult, RT-PCR) PMID:28477448
- cftr: (Adult, RT-PCR) PMID:20732993
- ch25h: (Adult, RT-PCR) PMID:28789986
- cry4 (cryptochrome circadian regulator 4): (Larval:Day 5, RNA in situ) PMID:25601102
- ifit12: (Adult, RT-PCR) PMID:24950240
- rprml (reprimo-like): (Larval:Protruding-mouth, RNA in situ) PMID:28562620
- jag1a: (Larval:Day 4, RNA in situ) PMID:37255715; (Larval:Protruding-mouth, RNA in situ) PMID:37255715
- polr2d: (Adult, RT-PCR) PMID:17492136
- ldb3a: (Larval:Day 4, RNA in situ) PMID:17937393
- nupr1b: (Larval:Protruding-mouth, RNA in situ) PMID:16631158; (Larval:Day 5, RNA in situ) PMID:16631158; 2 more
- dgat1b: (Larval:Day 6, RNA in situ) PMID:39510175
- ugt2a2: (Adult, RT-PCR) PMID:24728488
- slc26a4 (solute carrier family 26 member 4): (Adult, RT-PCR) PMID:19641131
- cdkn1a (cyclin dependent kinase inhibitor 1A): (Larval:Days 7-13, RT-PCR) PMID:39883840; (Larval:Protruding-mouth, RNA in situ) PMID:16322560
- adgrl4: (Adult, RT-PCR) PMID:25715737
- slc13a1: (Adult, RT-PCR) PMID:18544660
- insm1b: (Larval:Protruding-mouth, RNA in situ) PMID:32867764
- nfkbiaa: (Adult, RT-PCR) PMID:39742930
- phf6: (Adult, RT-PCR) PMID:33251223
- nr1i2: (Hatching:Long-pec, RNA in situ) PMID:17997606; (Adult, RT-PCR) PMID:24121122
- mmp9: (Juvenile:Days 45-89, RT-PCR) PMID:25353089; (Adult, RT-PCR) PMID:39742930; 3 more
- abca1b: (Juvenile:Days 45-89, RT-PCR) PMID:31950220
- fbp1b (fructose-bisphosphatase 1b): (Larval:Protruding-mouth, RNA in situ) PMID:16631158; (Larval:Day 4, RNA in situ) PMID:16631158; 1 more
- apoa1a: (Adult, RT-PCR) PMID:22205629; (Adult, RT-PCR) PMID:20565988
- agtr2: (Adult, RT-PCR) PMID:34880395
- ch25hl2: (Adult, RT-PCR) PMID:28789986
- nkl.1: (Adult, RT-PCR) PMID:25813149
- il2rga: (Adult, RT-PCR) PMID:26590317
- irf1b: (Adult, RT-PCR) PMID:28373105
- vps51: (Adult, RT-PCR) PMID:16581006
- s100a1: (Larval:Day 5, RNA in situ) PMID:18275604
- gpc5b: (Larval:Protruding-mouth, RNA in situ) PMID:23336978
- fto (FTO alpha-ketoglutarate dependent dioxygenase): (Adult, RT-PCR) PMID:39414090
- abcb4: (Adult, western) PMID:25193616; (Hatching:Pec-fin, RNA in situ) PMID:25193616; 9 more
- slco2b1: (Adult, RT-PCR) PMID:19931635
- paqr7b: (Juvenile:Days 45-89, western) PMID:18957293; (Juvenile:Days 45-89, RT-PCR) PMID:18957293
- apoa4b.2: (Larval:Day 5, RNA in situ) PMID:25633982; (Larval:Day 4, RNA in situ) PMID:25633982
- il10rb: (Larval:Day 5, RNA in situ) PMID:35840681; (Larval:Protruding-mouth, RNA in situ) PMID:35840681
- gstm.3: (Adult, mass spec) PMID:29361160; (Adult, RT-PCR) PMID:25461745
- atp6ap2: (Larval:Day 5, RNA in situ) PMID:22465374
- slc22a5: (Adult, RT-PCR) PMID:27519738
- gsta3: (Adult, mass spec) PMID:29361160; (Adult, RT-PCR) PMID:25461745
- apoa4a: (Larval:Day 4, RNA in situ) PMID:25633982; (Larval:Day 5, RNA in situ) PMID:25633982
- add3a: (Larval:Protruding-mouth, RNA in situ) PMID:27526058
- ptger2a: (Adult, RT-PCR) PMID:23770421
- gstt1a: (Adult, mass spec) PMID:29361160; (Adult, RT-PCR) PMID:25461745
- ugt5f1: (Adult, RT-PCR) PMID:24728488
- mb: (Adult, immunohistochemistry) PMID:19218513
- ccl33.3: (Larval:Day 6, RNA in situ) PMID:29760055; (Adult, RNA in situ) PMID:29760055
- asgr1a: (Adult, RT-PCR) PMID:31689552
- lygl2: (Adult, RT-PCR) PMID:36551460
- ehmt2: (Larval:Protruding-mouth, RNA in situ) PMID:19946145; (Hatching:Long-pec, RNA in situ) PMID:19946145
- ifit7: (Adult, RT-PCR) PMID:24950240
- rpl23: (Hatching:Long-pec, RNA in situ) PMID:23697888
- igfbp6a: (Adult, RT-PCR) PMID:19279291
- c1qc: (Adult, RT-PCR) PMID:20615881
- mgaa (MAX dimerization protein MGA a): (Hatching:Long-pec, RNA in situ) PMID:20044811
- ptch2: (Hatching:Pec-fin, RNA in situ) PMID:18436202; (Pharyngula:High-pec, RNA in situ) PMID:18436202
- adgrg4b (adhesion G protein-coupled receptor G4b): (Adult, RT-PCR) PMID:25715737
- slc8a4a: (Adult, RT-PCR) PMID:17915033
- bdnf (brain derived neurotrophic factor): (Adult, RT-PCR) PMID:15153250
- lypc: (Adult, RT-PCR) PMID:26278158
- gpr161b: (Adult, RT-PCR) PMID:31884103
- wwtr1: (Larval:Protruding-mouth, RNA in situ) PMID:29859190
- lta: (Adult, RT-PCR) PMID:24269726
- acat1: (Juvenile:Days 45-89, RT-PCR) PMID:31950220
- rpl18: (Larval:Protruding-mouth, RNA in situ) PMID:32075953
- ptger1a: (Adult, RT-PCR) PMID:22617193
- cel.2: (Adult, RT-PCR) PMID:33662568
- ocrl: (Adult, RT-PCR) PMID:22210625
- gfer: (Adult, RT-PCR) PMID:22292055
- ptmaa: (Hatching:Long-pec, RNA in situ) PMID:18351673; (Adult, RT-PCR) PMID:26450176
- galr2a: (Adult, RT-PCR) PMID:35293264
- st8sia6: (Adult, RT-PCR) PMID:18811928; (Adult, RT-PCR) PMID:30405127
- apobb.1: (Adult, RT-PCR) PMID:22205629; (Larval:Day 5, RNA in situ) PMID:34236046
- ccne2: (Larval:Day 4, RNA in situ) PMID:28642062
- cirbpb: (Adult, RT-PCR) PMID:26227973
- cbx2: (Adult, RT-PCR) PMID:32230868
- ccdc80: (Adult, RT-PCR) PMID:25205658
- aep1 (aerolysin-like protein): (Adult, RT-PCR) PMID:29317232
- ambra1a: (Larval:Day 4, RNA in situ) PMID:23348054; (Larval:Day 6, RNA in situ) PMID:23348054; 1 more
- cd4-1: (Adult, RT-PCR); (Adult, RT-PCR) PMID:26083432
- slc2a3a: (Adult, RT-PCR) PMID:19458281
- ppp2r3a: (Adult, RT-PCR) PMID:27845735
- trib3: (Pharyngula:Prim-25, RNA in situ) PMID:24292884
- ppiaa (peptidylprolyl isomerase Aa (cyclophilin A)): (Adult, RT-PCR) PMID:21998168
- slc15a1a: (Adult, RT-PCR) PMID:31890051
- nod2 (nucleotide-binding oligomerization domain containing 2): (Larval:Day 5, RNA in situ) PMID:21729873; (Larval:Days 7-13, RT-PCR) PMID:29980668; 1 more
- dars1: (Larval:Protruding-mouth, RNA in situ) PMID:34872004
- eed: (Adult, RT-PCR) PMID:34831364; (Larval:Protruding-mouth, RNA in situ) PMID:29985950
- ugt1ab: (Adult, RT-PCR) PMID:36075325; (Adult, RT-PCR) PMID:24728488
- mcc: (Larval:Day 5, RNA in situ) PMID:25183869
- c1qb: (Adult, RT-PCR) PMID:20615881
- nipsnap1: (Hatching:Long-pec, RNA in situ) PMID:30982665; (Adult, western) PMID:30982665; 2 more
- yars1: (Larval:Protruding-mouth, RNA in situ) PMID:34872004
- ugt5g1: (Adult, RT-PCR) PMID:24728488
- nqo1: (Adult, RT-PCR) PMID:32889095
- pfas: (Adult, RT-PCR) PMID:25714999
- adgre5b.3: (Adult, RT-PCR) PMID:25715737
- xpnpep1: (Larval:Protruding-mouth, RNA in situ) PMID:27526058
- gip (gastric inhibitory polypeptide): (Larval:Protruding-mouth, RNA in situ) PMID:32867764; (Adult, RT-PCR) PMID:21723886; 3 more
- slc47a4: (Adult, RT-PCR) PMID:27357367
- dhrs9 (dehydrogenase/reductase 9): (Adult, RT-PCR) PMID:22205629; (Larval:Protruding-mouth, RT-PCR) PMID:16631158; 6 more
- prf1.2: (Adult, RT-PCR) PMID:26087843
- calcrl2: (Adult, RT-PCR) PMID:21542008
- aqp12: (Larval:Day 4, RNA in situ) PMID:30951885; (Larval:Protruding-mouth, RNA in situ) PMID:30951885
- ugt2a5: (Adult, RT-PCR) PMID:24728488
- celsr1a: (Adult, RT-PCR) PMID:25715737
- aldh7a1: (Adult, RNA-seq) PMID:34083748
- fcer1g: (Adult, RT-PCR) PMID:17719728
- tbpl1 (TBP-like 1): (Adult, RT-PCR) PMID:20565988
- rack1: (Adult, RT-PCR) PMID:34252160
- adh5 (alcohol dehydrogenase 5): (Larval:Protruding-mouth, RNA in situ) PMID:36477359; (Adult, RT-PCR) PMID:22205629; 1 more
- nfe2l2a: (Larval:Day 5, RNA in situ) PMID:22046393
- cpt1b (carnitine palmitoyltransferase 1B (muscle)): (Larval:Day 4, RNA in situ) PMID:41307307; (Adult, RT-PCR) PMID:32720689
- ugt5d1: (Adult, RT-PCR) PMID:24728488
- insl5a: (Larval:Protruding-mouth, RNA in situ) PMID:32867764; (Larval:Day 4, RNA in situ) PMID:29319231
- tbata: (Hatching:Long-pec, RNA in situ) PMID:28274275; (Larval:Protruding-mouth, RNA in situ) PMID:28274275; 1 more
- stra6l (STRA6-like): (Larval:Day 5, RNA in situ) PMID:29176573; (Larval:Day 5, RNA in situ) PMID:29721989; 2 more
- slc2a13b: (Adult, RT-PCR) PMID:19458281
- calcrlb: (Adult, RT-PCR) PMID:21542008
- ugt2b5: (Adult, RT-PCR) PMID:24728488
- clcn2a: (Adult, RT-PCR) PMID:25236920
- il12a: (Adult, RT-PCR) PMID:28666864
- manf: (Larval:Protruding-mouth, RNA in situ) PMID:22898306
- fabp1a: (Adult, RT-PCR) PMID:16857010; (Juvenile:Days 45-89, RT-PCR) PMID:31950220; 1 more
- il17a/f3: (Adult, RNA in situ) PMID:16677828; (Adult, RT-PCR)
- cd79b: (Adult, RT-PCR) PMID:28739882
- abcc12: (Adult, RT-PCR) PMID:33771553; (Larval:Day 5, RNA in situ) PMID:33771553
- sst2: (Adult, RT-PCR) PMID:20472043
- dhx15: (Larval:Day 5, RNA in situ) PMID:36775210; (Larval:Day 4, RNA in situ) PMID:36775210
- lzts2a: (Larval:Day 4, RNA in situ) PMID:22057270
- ripk2 (receptor-interacting serine-threonine kinase 2): (Adult, RT-PCR) PMID:19699229; (Larval:Day 4, RNA in situ) PMID:21729873
- abcg2c: (Adult, RT-PCR) PMID:17932252
- aqp3a: (Adult, RT-PCR) PMID:19939263
- myo5b: (Larval:Day 4, RT-PCR) PMID:27497746; (Larval:Day 5, RT-PCR) PMID:27497746; 1 more
- slc71a1-1: (Hatching:Long-pec, RNA in situ) PMID:36124551; (Larval:Day 4, RNA in situ) PMID:36124551
- apoeb: (Adult, RT-PCR) PMID:22205629
- mrpl24 (mitochondrial ribosomal protein L24): (Larval:Day 6, RNA in situ) PMID:32344152
- calcrla: (Adult, RT-PCR) PMID:21542008
- s1pr3a: (Adult, RT-PCR) PMID:23229546
- slc22a13a: (Adult, RT-PCR) PMID:27519738
- cfhl1: (Adult, RT-PCR) PMID:20668901
- st3gal7: (Adult, RT-PCR) PMID:30405127; (Adult, RT-PCR) PMID:25534026; 3 more
- eif5a: (Larval:Protruding-mouth, RNA in situ) PMID:26299433
- epg5: (Larval:Day 6, RNA in situ) PMID:30806141; (Adult, RT-PCR) PMID:30806141
- cd36: (Larval:Days 7-13, RNA in situ) PMID:30557642; (Juvenile:Days 45-89, RT-PCR) PMID:31950220; 3 more
- ciao3: (Larval:Protruding-mouth, RNA in situ) PMID:31677554; (Adult, RT-PCR) PMID:31677554; 2 more
- ptger1c: (Adult, RT-PCR) PMID:23892039; (Adult, RT-PCR) PMID:22617193
- rnpc3: (Larval:Day 4, RNA in situ) PMID:24516132; (Hatching:Long-pec, RNA in situ) PMID:24516132; 1 more
- neu3.5: (Adult, RT-PCR) PMID:30405127
- c8g (complement C8 gamma chain): (Adult, RT-PCR) PMID:38927252
- hsd17b2: (Adult, RT-PCR) PMID:17085046
- ccr11.2: (Adult, RT-PCR) PMID:19022503
- lsr: (Hatching:Long-pec, RNA in situ) PMID:18654634
- atf4b: (Adult, RT-PCR) PMID:26227973
- vtg5: (Adult, expression assay) PMID:29882000; (Adult, RT-PCR) PMID:22205629
- dhps: (Larval:Protruding-mouth, RNA in situ) PMID:26299433
- slc25a22a: (Larval:Protruding-mouth, RNA in situ) PMID:40539845; (Larval:Day 5, RNA in situ) PMID:40539845; 1 more
- cgasa: (Adult, RT-PCR) PMID:32285982
- met: (Pharyngula:High-pec, RNA in situ) PMID:23935514; (Pharyngula:Prim-15, RNA in situ) PMID:23935514; 1 more
- pot1: (Adult, RT-PCR) PMID:28437249
- mhc1zja: (Adult, RT-PCR) PMID:24287892
- st3gal4: (Adult, RT-PCR) PMID:30405127
- pyya: (Larval:Protruding-mouth, RNA in situ) PMID:32867764
- pias4a: (Adult, RT-PCR) PMID:22345667
- ago3b: (Adult, RT-PCR) PMID:21556854
- tlr3: (Adult, RT-PCR) PMID:14687933
- rel: (Adult, RT-PCR) PMID:28479399
- rrm2: (Adult, RT-PCR) PMID:21887375
- gle1 (GLE1 RNA export mediator): (Hatching:Long-pec, RNA in situ) PMID:22357925; (Larval:Protruding-mouth, RNA in situ) PMID:22357925
- tac1 (tachykinin precursor 1): (Adult, RT-PCR) PMID:22430310
- pgrmc2: (Adult, RT-PCR) PMID:31301284
- socs1a (suppressor of cytokine signaling 1a): (Adult, RT-PCR) PMID:24183820
- ugt1b4: (Adult, RT-PCR) PMID:24728488
- mthfr: (Juvenile:Days 30-44, RT-PCR) PMID:38324257; (Juvenile:Days 45-89, RT-PCR) PMID:38324257; 1 more
- tjp1a: (Adult, RT-PCR); (Larval:Day 4, RNA in situ) PMID:17632043
- slc2a12 (solute carrier family 2 member 12): (Adult, RT-PCR) PMID:25326603; (Adult, RT-PCR) PMID:19458281
- rln3a: (Adult, RT-PCR) PMID:19780785
- acap1: (Larval:Day 5, RNA in situ) PMID:21729873
- sptan1: (Adult, RNA-seq) PMID:34083748
- cald1a: (Larval:Day 6, western) PMID:22316291; (Larval:Day 5, RT-PCR) PMID:22316291; 2 more
- scd: (Adult, RT-PCR) PMID:35252813
- panx1b: (Adult, RT-PCR) PMID:22922822
- ela2: (Adult, RT-PCR) PMID:21998168
- clmpb: (Hatching:Long-pec, RNA in situ) PMID:22155368; (Larval:Protruding-mouth, RNA in situ) PMID:22155368
- pcsk7 (proprotein convertase subtilisin/kexin type 7): (Adult, RT-PCR) PMID:24178295
- itgb1a: (Adult, RT-PCR) PMID:16787535
- sfrp5: (Larval:Protruding-mouth, RNA in situ) PMID:23638093; (Hatching:Long-pec, RNA in situ) PMID:23638093
- mogat3b: (Larval:Day 6, RNA in situ) PMID:39510175
- fdx1: (Adult, RT-PCR) PMID:26650568; (Larval:Day 5, RNA in situ) PMID:26650568
- tlr8a (toll-like receptor 8a): (Adult, RT-PCR) PMID:14687933
- abca1a: (Juvenile:Days 45-89, RT-PCR) PMID:31950220; (Juvenile:Days 45-89, RT-PCR) PMID:28725889
- vdra: (Adult, RT-PCR) PMID:28514663; (Adult, RT-PCR) PMID:23029160; 1 more
- anxa4: (Larval:Protruding-mouth, RNA in situ) PMID:25176043
- abcc4: (Pharyngula:Prim-15, RNA in situ) PMID:25478949; (Hatching:Long-pec, RNA in situ) PMID:25478949; 8 more
- pcna: (Adult, immunohistochemistry) PMID:17823612; (Adult, immunohistochemistry) PMID:17242348; 1 more
- ldlra: (Juvenile:Days 45-89, RT-PCR) PMID:31950220; (Adult, RT-PCR) PMID:22205629
- isl1a: (Larval:Protruding-mouth, RNA in situ) PMID:23352790
- vtg1: (Adult, expression assay) PMID:29882000; (Adult, RT-PCR) PMID:22205629
- kcnh1a: (Adult, RT-PCR) PMID:22927438
- gstm.2: (Adult, RT-PCR) PMID:25461745; (Adult, mass spec) PMID:29361160
- galnt3: (Adult, RT-PCR) PMID:40306380
- mlnl: (Larval:Protruding-mouth, RNA in situ) PMID:32867764; (Adult, RT-PCR) PMID:23500008
- adh8b: (Larval:Protruding-mouth, RNA in situ) PMID:36477359; (Larval:Day 4, RNA in situ) PMID:36477359; 1 more
- cd109: (Adult, RT-PCR) PMID:38927252
- cxcl8a: (Larval:Days 21-29, RT-PCR) PMID:24277695; (Larval:Days 14-20, RT-PCR) PMID:24277695; 8 more
- osbpl2b (oxysterol binding protein-like 2b): (Larval:Day 4, RNA in situ) PMID:27063776
- arnt2: (Larval:Day 4, RNA in situ) PMID:12151636
- ugt1b1: (Adult, RT-PCR) PMID:24728488
- adgrf3b: (Adult, RT-PCR) PMID:25715737
- nlrp3: (Adult, RT-PCR) PMID:31852739
- adgre14: (Adult, RT-PCR) PMID:25715737
- gclc: (Larval:Day 5, RNA in situ) PMID:22046393
- ca10b: (Adult, RT-PCR) PMID:26218428
- adgrf10: (Adult, RT-PCR) PMID:25715737
- mst1ra: (Larval:Protruding-mouth, RNA in situ) PMID:22787265
- gtpbp3: (Adult, RT-PCR) PMID:27184967
- gls2b: (Larval:Day 5, RNA in situ) PMID:30266295
- tectb: (Adult, RT-PCR) PMID:21829695
- tmem39b: (Adult, RT-PCR) PMID:36232766
- c1qa: (Adult, RT-PCR) PMID:20615881
- elovl2: (Larval:Day 4, RNA in situ) PMID:20138842; (Larval:Protruding-mouth, RNA in situ) PMID:20138842; 3 more
- lztfl1: (Juvenile:Days 45-89, RT-PCR) PMID:31293455
- tnfb: (Adult, RT-PCR) PMID:24269726
- adgra1b: (Adult, RT-PCR) PMID:25715737
- ceacam1: (Adult, RT-PCR) PMID:34252160
- fabp7b: (Adult, RT-PCR) PMID:24299108
- galr1a: (Adult, RT-PCR) PMID:23268327
- hnf4a: (Larval:Protruding-mouth, RNA in situ) PMID:16631158; (Larval:Days 7-13, RT-PCR) PMID:29980668; 4 more
- ifit16: (Adult, RT-PCR) PMID:24950240
- nup107 (nucleoporin 107): (Larval:Protruding-mouth, RNA in situ) PMID:22965233
- hp: (Larval:Days 7-13, RT-PCR) PMID:29980668
- slc7a6os: (Adult, RT-PCR) PMID:25803583
- cmpk2: (Adult, RT-PCR) PMID:31125665
- rpl27: (Hatching:Long-pec, RNA in situ) PMID:23697888
- col6a4a: (Adult, RT-PCR) PMID:31882701
- furinb: (Adult, RT-PCR) PMID:24178295
- casp7: (Adult, RT-PCR)
- slc47a2.1: (Adult, RT-PCR) PMID:27357367
- ptmab: (Hatching:Long-pec, RNA in situ) PMID:18351673; (Adult, RT-PCR) PMID:26450176
- dhrs12la: (Adult, RT-PCR) PMID:31702067
- aqp9a: (Adult, RT-PCR) PMID:19939263
- mrc1b: (Adult, RT-PCR) PMID:25988382
- nom1: (Larval:Protruding-mouth, RNA in situ) PMID:24967912
- slc22a7b.3: (Adult, RT-PCR) PMID:27519738
- ncln: (Larval:Day 4, RNA in situ) PMID:28274275; (Hatching:Long-pec, RNA in situ) PMID:28274275; 1 more
- fgfr1a: (Larval:Protruding-mouth, RNA in situ) PMID:23484013
- mgst3b: (Adult, RT-PCR) PMID:25461745; (Larval:Day 5, RNA in situ) PMID:22046393
- snai1a (snail family zinc finger 1a): (Adult, RT-PCR) PMID:31983425
- nms: (Adult, RT-PCR) PMID:26415865
- kdrl: (Larval:Day 4, RNA in situ) PMID:12011329
- qars1: (Hatching:Long-pec, RNA in situ) PMID:34872004; (Larval:Protruding-mouth, RNA in situ) PMID:34872004
- nup133: (Larval:Protruding-mouth, RNA in situ) PMID:30894603
- il26: (Adult, RT-PCR) PMID:38927252; (Adult, RT-PCR) PMID:16005068
- mep1a.2: (Adult, RT-PCR) PMID:17516848; (Adult, immunohistochemistry) PMID:20098618
- eef1a1b: (Adult, RT-PCR) PMID:31950975
- zgc:163022: (Larval:Day 5, RNA in situ) PMID:22046393
- hoxa13a: (Larval:Protruding-mouth, RNA in situ) PMID:21971947; (Larval:Day 5, RNA in situ) PMID:21971947; 1 more
- ankdd1b: (Larval:Day 6, RNA in situ)
- zeb2b: (Larval:Protruding-mouth, RNA in situ) PMID:21336163
- atp2b1a: (Adult, RT-PCR) PMID:17915033
- c3b.1: (Adult, RT-PCR) PMID:24926798
- trac: (Adult, RT-PCR) PMID:20012603; (Adult, RT-PCR) PMID:20732993
- ccnd1: (Adult, RT-PCR) PMID:23471915; (Adult, RT-PCR) PMID:31983425; 1 more
- ccdc57: (Adult, RT-PCR) PMID:36669737
- ccnh: (Adult, RT-PCR) PMID:17287831
- mhc1zfa (major histocompatibility complex class I ZFA): (Adult, RT-PCR) PMID:24287892
- trafd1: (Adult, RT-PCR) PMID:38927252
- jag1b: (Larval:Day 4, RNA in situ) PMID:37255715; (Larval:Protruding-mouth, RNA in situ) PMID:37255715
- fbxo3: (Adult, RT-PCR) PMID:32859728
- rerea (arginine-glutamic acid dipeptide (RE) repeats a): (Larval:Protruding-mouth, RNA in situ) PMID:17576618
- rcl1: (Larval:Day 5, RNA in situ) PMID:34019640; (Larval:Day 4, RNA in situ) PMID:34019640; 1 more
- id1: (Adult, RT-PCR) PMID:26227973
- stk11: (Larval:Protruding-mouth, RNA in situ) PMID:20925120; (Larval:Day 4, RNA in situ) PMID:20925120; 1 more
- rpl6: (Larval:Protruding-mouth, RNA in situ) PMID:23697888; (Hatching:Long-pec, RNA in situ) PMID:23697888
- cpt1aa: (Adult, RT-PCR) PMID:36075325; (Juvenile:Days 45-89, RT-PCR) PMID:31950220
- mgst2: (Adult, RT-PCR) PMID:25461745
- eef1a2: (Adult, RT-PCR) PMID:31950975
- mpx: (Adult, immunohistochemistry) PMID:31386694; (Adult, RT-PCR) PMID:20732993
- apol1: (Adult, RT-PCR) PMID:27138898; (Adult, immunohistochemistry) PMID:27138898
- sh3bgr: (Larval:Day 4, RNA in situ) PMID:27233781; (Larval:Day 5, RNA in situ) PMID:27233781
- pth1a: (Adult, RT-PCR) PMID:24169558
- tp53bp2a: (Adult, RT-PCR) PMID:24362258
- hrh1: (Adult, RT-PCR) PMID:17266939
- ugt1b7: (Adult, RT-PCR) PMID:24728488
- penka (proenkephalin a): (Larval:Day 4, RNA in situ) PMID:32867764
- st6gal2b: (Adult, RT-PCR) PMID:20855889; (Adult, RT-PCR) PMID:30405127
